# PHOX2B (paired like homeobox 2B)

Organism: Homo sapiens
Source: ChEA3 tissue library, ovary
Content: genes co-expressed with the factor in samples of this tissue

Co-expressed genes (300):
RP11-419C19.3, C16orf90, RP11-477L16.2, RP11-375N9.2, PAICSP4, ATF4P1, ATF4P2, RPL7P42, RPS12P28, RNASE7, HSPD1P6, SDHCP2, AC107982.4, AC097721.1, RPL23AP52, RP5-916O11.3, KRT18P61, UBE2L5, RP11-178C3.6, TULP1, RP11-325E14.2, SP7, RPL18AP16, ZNF579, HMGB4,
TMED10P1, CTC-260E6.12, RP11-367E12.4, P2RY14, ADAM5, ANP32BP3, PAX1, ATP5MC2P4, CAAP1, HSFY1, RP11-428O23.1, RP11-603J24.7, VDAC1P2, THEM5, RP11-11M20.2, RP11-281O15.2, VIT, ZMYND12, SPATA46, SMPX, RP5-1166A24.1, FXNP2, RP11-552F3.12, ANXA2P2, RP11-805F19.4,
ZNF428, RP11-1275J23.3, CPNE9, OR2D3, RNF148, SIGLEC16, SRRM1P3, CTD-2179L22.1, SGF29, RP11-9E13.4, RPS3P7, RP13-93L13.2, CTD-2647E9.1, RP11-81B10.2, SERBP1P3, RP11-747H12.5, OR1AA1P, RP11-403F21.4, FAM204BP, RP11-235P11.1, ZNF492, RP11-69M1.4, RPL6P25, ZNF585A, ZFP90,
OR1J1, C22orf46P, HPGDS, ESYT3, ST13P3, RP11-117N2.2, RP11-114H24.4, IGHV5-78, RP5-1092L12.2, PIK3IP1, SOCS5P4, UHRF2P1, RP11-159H10.1, ZNF883, PCDH12, CBX3P9, GTF2IP1, RP11-846F4.6, IGHV3-42, HNRNPRP1, ACTL6B, KRT8P33, TEN1-CDK3, RGR, CTD-2501B8.1,
SENP2, NFKBID, PCDHB10, RORB, SH3GL1P2, KIF9, RPS2P32, GPR63, RP11-12A20.10, ITGA10, SETBP1, CTD-2207O23.12, ALPK1, RAB42, RPS3AP35, RP11-49I11.2, RP11-462D18.2, OR51R1P, RP11-460G11.2, TMEM106A, TRMT11, RPL29P33, RP11-510I6.2, LL0XNC01-131B10.2, INPP5K,
RP11-142C4.5, RPL23AP30, RP13-130D24.1, GP1BB, AP3S2, CABP7, BCLAF1, AP000687.1, C21orf58, SMIM21, GAB2, RP11-492I2.1, AACS, ABCB10P3, RP11-438J1.1, AC073135.8, CICP6, RP11-29H23.5, CTLA4, RP3-337H4.6, BMI1, PRSS35, CTD-2014B16.1, KRT8P32, HAUS6P3,
CFAP107, FAM135B, ING2, SYT17, LL0XNC01-116E7.1, AC110299.5, RPS3AP33, RP11-526D8.11, MAML1, ARL10, SPDYA, RP11-195E2.1, SHLD1, RPL23AP82, OPRK1, MYLKP1, PCDH11Y, UVRAG, KRT18P24, ATL1, FSTL4, RP11-430L17.1, CYP2T1P, RP11-489M13.1, CTC-329H14.1,
VSIG10L, IMMP1L, SYT6, GPR82, ALDH1L2, MYH3, PRRG4, TFDP2, NRBF2P5, MT1A, NBPF2P, CTD-2270N23.1, RP11-571F15.2, HMGB2P1, PRND, MED15P9, RAP1BP1, AC016894.1, NAPEPLD, UBOX5, TSLIG3C, TRIM45, NAT10, BTK, KRT8P2,
RSL24D1P1, RP4-714D9.4, KCNMB2, RP11-57B24.1, DCAF16, ODAPH, CFAP70, ADAMTS7P1, SURF2, RP11-264F23.1, RP11-166B2.1, SQOR, RUNX1T1, DAQB-331I12.15, MSH6, GS1-114I9.3, PRDX3P1, SLC25A28, SULT1A1, ZNF718, TIPE3, SERPINA10, IGHV3OR16-15, RP11-471B18.1, JARID2,
TIAL1, RP11-484L7.1, SH3PXD2A, SPATA1, MTND6P4, EIF4A1P7, RP4-539M6.19, CSRNP2, EPM2A, LURAP1, GM2A, RP11-1396O13.2, UNC80, SNX29P2, FAM90A20, CACNG5, DAOA, SLC15A1, CCDC39, THOC6, PSG3, TPTE2P6, PPIL3, EMSY, RP3-382I10.3,
CD40LG, CEP162, RP11-781E19.1, MS4A10, NPM1P24, PCBP3, PKP1, GPATCH2L, RP11-154D6.2, PGK2, SPAAR, ACSM1, CHMP7, CHGB, PYROXD2, HNRNPCP3, RSPH9, CADM2, SKOR2, KIAA0408, AC010150.1, TRIM21, LA16C-431H6.6, SYN1, RP11-465B22.3,
MTND4LP30, KRT18P38, ADGRF3, CTB-102L5.4, AGGF1P2, ABC13-47656900H15.1, KIF15, RP11-290L1.4, LYG1, TTC41P, NUP42, RP3-354N19.3, ZNF239, CDK11A, TUBB6, CD96, DYNLL2, SS18L2, IL12RB1, ZP3, TENT4B, PKD2L2, HMGN2P15, KNTC1, HRH4
